GO0002687 positive regulation of leukocyte migration
Mus musculus, miEAA, miRWalk GO mature

microRNAs (1):
- mmu-miR-124-3p
